Organism: Homo sapiens
Source: Probes & Drugs

Targets (6):
- CASP3 (caspase 3): biochemical pActivity 4.82
- MAPT (microtubule associated protein tau): biochemical pActivity 4.55
- RBBP9 (RB binding protein 9, serine hydrolase): covalent; biochemical pActivity 5.72; cellular pActivity 5.72
- SENP6 (SUMO specific peptidase 6): biochemical pActivity 4.93
- SENP7 (SUMO specific peptidase 7): biochemical pActivity 5.58
- SENP8 (SUMO peptidase family member, NEDD8 specific): biochemical pActivity 4.72

Compound: PD139853
